REACTOME_CHD6_CHD7_CHD8_CHD9_SUBFAMILY
Homo sapiens, MSigDB 2026.2.Hs, Reactome pathways

CHD6, CHD7, CHD8, CHD9 subfamily

Exact source: R-HSA-9943962

Members (76):
- H2BC12 (H2B clustered histone 12)
- CREBBP (CREB binding lysine acetyltransferase)
- H3C13 (H3 clustered histone 13)
- H3C12 (H3 clustered histone 12)
- CHD6 (chromodomain helicase DNA binding protein 6)
- H3-3A (H3.3 histone A)
- H2AC18 (H2A clustered histone 18)
- H3C2 (H3 clustered histone 2)
- NKD2 (NKD inhibitor of Wnt signaling pathway 2)
- H3C7 (H3 clustered histone 7)
- H3C3 (H3 clustered histone 3)
- CHD9 (chromodomain helicase DNA binding protein 9)
- H2BC15 (H2B clustered histone 15)
- H2BC12L (H2B clustered histone 12 like)
- H2AC20 (H2A clustered histone 20)
- H2AX (H2A.X variant histone)
- H4C9 (H4 clustered histone 9)
- NFE2L2 (NFE2 like bZIP transcription factor 2)
- WDR5 (WD repeat domain 5)
- H2BC7 (H2B clustered histone 7)
- CHD7 (chromodomain helicase DNA binding protein 7)
- H2BC5 (H2B clustered histone 5)
- H4C6 (H4 clustered histone 6)
- H2AC14 (H2A clustered histone 14)
- H4C3 (H4 clustered histone 3)
- H4C4 (H4 clustered histone 4)
- H4C8 (H4 clustered histone 8)
- H3C4 (H3 clustered histone 4)
- H3C14 (H3 clustered histone 14)
- H3C10 (H3 clustered histone 10)
- H2AC6 (H2A clustered histone 6)
- H3C15 (H3 clustered histone 15)
- H2BC1 (H2B clustered histone 1)
- H3C8 (H3 clustered histone 8)
- H2BC13 (H2B clustered histone 13)
- H2AC19 (H2A clustered histone 19)
- CTNNB1 (catenin beta 1)
- H2BC14 (H2B clustered histone 14)
- H4C15 (H4 clustered histone 15)
- H4C13 (H4 clustered histone 13)
- H4C2 (H4 clustered histone 2)
- H2BC3 (H2B clustered histone 3)
- H2BC21 (H2B clustered histone 21)
- H2AC7 (H2A clustered histone 7)
- H2BC4 (H2B clustered histone 4)
- IGF2 (insulin like growth factor 2)
- H2BC6 (H2B clustered histone 6)
- H3-3B (H3.3 histone B)
- H2BC10 (H2B clustered histone 10)
- DKK2 (dickkopf Wnt signaling pathway inhibitor 2)
- H2BC8 (H2B clustered histone 8)
- H2BC11 (H2B clustered histone 11)
- H4C12 (H4 clustered histone 12)
- H4C14 (H4 clustered histone 14)
- H3C1 (H3 clustered histone 1)
- NQO1 (NAD(P)H quinone dehydrogenase 1)
- H2BC17 (H2B clustered histone 17)
- H3C6 (H3 clustered histone 6)
- MAFK (MAF bZIP transcription factor K)
- CHD8 (chromodomain helicase DNA binding protein 8)
- H2AJ (H2A.J histone)
- H4C1 (H4 clustered histone 1)
- H3C11 (H3 clustered histone 11)
- H2BC9 (H2B clustered histone 9)
- H2AZ2 (H2A.Z variant histone 2)
- H4C16 (H4 histone 16)
- AXIN2 (axin 2)
- EP300 (EP300 lysine acetyltransferase)
- H2BC26 (H2B clustered histone 26)
- CTCF (CCCTC-binding factor)
- H4C11 (H4 clustered histone 11)
- H2AC4 (H2A clustered histone 4)
- H2AB1 (H2A.B variant histone 1)
- H2AC8 (H2A clustered histone 8)
- FAM124B (family with sequence similarity 124 member B)
- H4C5 (H4 clustered histone 5)
